developing vasculature of primitive bladder
Mus musculus, Alliance of Genome Resources curated wild-type expression

The developing vasculature of primitive bladder (TS:20-TS:21). The blood vessels (arteries, veins and capillaries) of the primitive bladder.

Identifier: EMAPA:31539
Parent terms: part of primitive bladder; part of developing vasculature of urinary system
Aspect: anatomical structure

Genes expressed here (6):
- Cd34 (CD34 antigen): (TS21, RNA in situ)
- Hbb-bh1 (hemoglobin Z, beta-like embryonic chain): (TS21, RNA in situ)
- Klhl4 (kelch-like 4): (TS21, RNA in situ) PMID:20510229; (TS21, RNA in situ)
- Maf (MAF bZIP transcription factor): (TS21, RNA in situ) PMID:20510229
- Mmrn1 (multimerin 1): (TS21, RNA in situ)
- Tmem255a (transmembrane protein 255A): (TS21, RNA in situ)
